# PMC2710138__F2

Organism: Homo sapiens
Source: Harmonizome dataset PFOCR Pathway Figure Associations 2023
Set type: pathway

Phosphatidylinositol 3–kinase (PI3K) signaling pathway (Pathway Figure Optical Character Recognition, )

Genes (9):
- BAD (BCL2 associated agonist of cell death)
- CDC42 (cell division cycle 42)
- MDM2 (MDM2 proto-oncogene)
- PDK1 (pyruvate dehydrogenase kinase 1)
- PTEN (phosphatase and tensin homolog)
- RAC1 (Rac family small GTPase 1)
- RHEB (Ras homolog, mTORC1 binding)
- TSC1 (TSC complex subunit 1)
- TSC2 (TSC complex subunit 2)

Study: PMC2710138
Link: https://pfocr.wikipathways.org/figures/PMC2710138__F2.html
